actin polymerization-dependent cell motility
Xenopus tropicalis, Gene Ontology annotations

A process involved in the controlled movement of a bacterial cell powered by the continuous polymerization of actin at one pole of the cell.

Identifier: GO:0070358
Synonyms: cell motility by actin tail formation
Parent terms: is a cell motility
Aspect: biological process
Evidence codes: IBA biological aspect of ancestor; ISS sequence or structural similarity

Genes annotated directly (2):
- enah (ENAH, actin regulator): involved in, IBA
- jmy (junction mediating and regulatory protein, p53 cofactor): acts upstream of or within, ISS
